Organism: Danio rerio
Source: Alliance of Genome Resources disease annotations
Evidence codes: IEA electronic annotation

Associated genes (1):
- pik3ca (phosphatidylinositol-4,5-bisphosphate 3-kinase, catalytic subunit alpha): implicated via orthology, IEA based on PIK3CA (Hsa)

Disease: cutaneous Paget's disease
A skin carcinoma that is characterized by infiltration of the skin by neoplastic large cells with abundant pale cytoplasm and large nuclei with prominent nucleoli.
Identifier: DOID:3450
Synonyms: cutaneous Paget disease; Extra Mammary Paget's Disease; extramammary Paget's disease; extra mammary Paget disease; extramammary Paget disease; extra-mammary Pagets disease
Parent terms: is a adenocarcinoma; is a skin carcinoma; is a Ductal, Lobular, and Medullary Neoplasms
